Organism: Gallus gallus
Source: Gene Ontology annotations
Aspect: biological process
Evidence codes: IEA electronic annotation

Genes annotated directly (1):
- TPK1 (thiamin pyrophosphokinase 1): involved in, IEA

GO term: thiamine metabolic process
The chemical reactions and pathways involving thiamine (vitamin B1), a water soluble vitamin present in fresh vegetables and meats, especially liver.
Identifier: GO:0006772
Synonyms: thiamin metabolic process; thiamin metabolism; thiamine metabolism; vitamin B1 metabolic process; vitamin B1 metabolism
Parent terms: is a primary alcohol metabolic process; is a thiamine-containing compound metabolic process
